Gene set: HP_INCREASED_MEMORY_T_CELL_PROPORTION
Species: Homo sapiens
Database: MSigDB 2026.2.Hs, Human Phenotype Ontology
Description: Increased memory T cell proportion. An abnormally elevated proportion of memory T cells compared to the total number of T cells in the blood. []
Exact source: HP:0032184

Members (8):
- IKZF2 (IKAROS family zinc finger 2)
- IRF1 (interferon regulatory factor 1)
- IRF4 (interferon regulatory factor 4)
- ITPR3 (inositol 1,4,5-trisphosphate receptor type 3)
- NCKAP1L (NCK associated protein 1 like)
- NHEJ1 (non-homologous end joining factor 1)
- SASH3 (SAM and SH3 domain containing 3)
- TCF3 (transcription factor 3)
